Organism: Homo sapiens
Source: miEAA, miRTarBase mature

microRNAs (12):
- hsa-miR-6892-3p
- hsa-miR-2114-5p
- hsa-miR-204-5p
- hsa-miR-29b-3p
- hsa-miR-9500
- hsa-miR-877-3p
- hsa-miR-3137
- hsa-miR-20b-3p
- hsa-miR-1236-3p
- hsa-miR-2276-5p
- hsa-miR-323a-5p
- hsa-miR-642a-5p

microRNA set: COL5A3
